Organism: Homo sapiens
Source: miEAA, NPInter mature

microRNAs (1):
hsa-miR-106a-3p

microRNA set: AC121336.2
